# Hoxb4 (homeobox B4) (part 2 of 2)

Organism: Mus musculus
Source: TFLink, small- and large-scale evidence

Targets, continued:
Kmt5a, Ccp110, Trbv2, Slc19a1, Dctn5, Tmem255b, Unc13b, Selenok, Gtpbp2, Mcph1, Celf6, Hspe1, Rsl1d1, Dnaja3, Slc25a19, Snx12, Psmd1, Sptbn1, Polq, Malsu1, Serpinb6b, Mbnl1, Opa3, Zfp367, Nat8f1,
Slc38a6, Arfgap1, Oga, Pnrc1, Mgst1, Mtbp, S100a8, Mob3c, Dus2, Cldn15, Ifi35, St7l, Ddx51, Ccm2, Foxred1, Clcn5, Mrpl30, Znhit2, Tmem222, Nosip, Hdac4, Zfp975, Ctsd, Tpr, Rnf113a2,
Tsc22d1, Grm3, Oma1, Gosr2, Nop53, Defb9, Cul4b, Huwe1, Prrc1, Snrpd2, Pstpip1, Myrf, Rchy1, Mob3a, Ndufb3, Bbs10, Poc1a, Dennd3, Serinc1, Npas2, Cnbp, Rbm17, Wdr45, S100a9, Il6,
Nup35, Tspan31, Slc26a11, Mt2, Ppp1r15b, Crocc, Ptk2b, F10, AI987944, Polg2, Nmt2, Wdr37, Tmem161a, Supv3l1, Atosb, Zfp46, Ldlrad3, Gtpbp10, Adamts5, Cxxc1, Commd6, Egr2, Ufsp1, Kdg4, Hmg20b,
Slc7a6os, Ano10, Tfrc, Otub1, 3300002I08Rik, Ctse, Pdcd5, Mapkap1, Mynn, Mapk8ip2, Rgs20, Rfx7, Aco1, Senp3, Plcb2, Wdr48, Tnfrsf1a, Spata2, Klhl3, Gm9903, Ndufc2, Slc25a44, Rab5c, Maf, Wtap,
Incenp, Mpc2, Alyref2, Lin28a, Mllt10, Per1, Ppm1b, Nemp1, Slc28a2, Rnpep, Ddx56, Cd244a, Fkbp1b, Ift172, Rin3, Armc1, Dnajc4, Nop10, Otud5, Rnasel, Serpina3b, Midn, Scp2, Eml4, Efcab7,
Timm23, Lims1, Tgfbr2, Riok2, Cdc7, Hnrnpu, Hspa2, Sufu, Cdca4, Mcm2, Pcgf2, Ube2b, Lsm14a, Atox1, Foxj1, Eif3l, Sh3bp5, St13, Sms, Rab5b, Cnga1, Trip4, Sh2d1b1, Timeless, Stub1,
Abcd2, Abca4, Abhd13, Igfbp4, Ctla2a, Ubr3, Arpc5, Katnal1, Hacd4, Zcchc10, Prrc2c, Pank2, Dpy19l4, Micall2, Wdr90, Slc14a1, Adcy10, P2rx3, Gpatch4, Zfand6, Tax1bp1, Nip7, Smad3, Btbd19, Smim8,
Yjefn3, Golph3l, Crebl2, Gm26566, Vps29, Cep78, Fxn, Clec4a3, Tagln2, Aaas, Prcc, Ramacl, Larp1b, Hnrnpul2, Nuggc, Traf6, Ppm1g, Pde4dip, Cd37, Cfap45, Orc3, Shc1, Ube2e2, Cox6c, Ndufaf4,
Ggta1, Katnip, Tmub2, Mrpl3, Senp8, Calm2, Nudt18, Nat9, Nup155, Naa50, Bank1, Plag1, Atraid, Nfia, Sap30bp, Magoh, Rpl5, Ccdc71l, Alkbh7, Foxo3, Pfdn2, Crk, Acot9, Kin, Mmaa,
Fbxw17, Pnpla6, Tbc1d24, Rest, Sirt3, Scgb1c1, Megf9, Arid4b, Galntl5, Cmtr2, Fzd9, Acsf2, Abce1, Kdelr1, Haus6, Snrpd3, Rpl41, Plgrkt, Txnl4a, Mrpl19, Crisp1, Coxfa4l3, Rab2a, Gm7008, Tssc4,
Krr1, Stat3, Arpp19, Fam221a, Spry4, Chdh, Plpp5, Timmdc1, Tor2a, Atp6v0a2, Taz, Stx6, Exd2, Net1, Dnpep, Prpf40b, Topbp1, Oser1, Yy1, Pfkfb4, Igkc, Arih1, Rcc2, Tmem41b, Palld,
Slc12a6, Mettl8, Gpat3, Pdk1, E4f1, Ndufs1, Ubn2, Ndufs7, Ghitm, Armcx5, Zcchc2, Mri1, Hexb, Ric8a, Bptf, Zfp809, Chm, Wdr44, Elmod3, Mgat4a, Capns1, Cenpc1, Gid4, Rgma, Ythdc1,
Abcd1, Csrp2, Gpr34, Gskip, Tgfbr3, Ccdc150, Smim13, Hjurp, Tmem50b, Camkmt, C1ql4, Ap2m1, Psme3ip1, Nadsyn1, Sft2d1, Zfp106, Polr1d, Bard1, Fars2, Cdc42se1, Cdc42se2, Rpl24, Ndufa13, Acot7, Pgap2,
Elf3, Hgf, Zranb1, Ranbp9, Cacng2, Ppm1m, Tusc3, Tmem230, Khsrp, Fh1, Sertad1, Fam43a, Iscu, Maml1, Arrdc3, Atp5mc1, Letmd1, Chd2, Prdx5, Camsap2, Tmem198, Hsd17b7, Ankzf1, Psmd5, Pex1,
Erlin2, Gmfb, Pdcd7, Arrb1, Parl, Ifit2, Adgrl3, Rnf123, Zfp39, Mycn, Bag1, Slc16a10, Mrpl13, Gm20458, Cachd1, Csf2rb, Tfap4, Git2, Dazap2, Mdp1, Raf1, Gpbp1l1, Nucks1, Golga3, Cep85,
Ikzf2, Gapt, Zkscan5, Idh1, Creb3, Elovl6, Snx16, Lamtor4, Dusp12, Exd1, Osbpl3, Zfp866, Cabyr, Intu, Pjvk, Homer1, Syngr4, Adgre1, Bcas3, Cxcr4, Mphosph9, Gcat, Spdye4b, Tmem223, Magi2,
B3gnt5, Dph6, Xrcc5, Rpgrip1l, Cope, Sgms2, Barhl1, Gramd1b, Msantd1, Adgrg3, Atp5po, 1810024B03Rik, Lrig2, Fbl, Tnfsf14, Dnajc28, Mvd, Cep128, Ivd, Tef, Rangap1, Cyb5d2, Ppat, Tcirg1, Haus8,
Prpsap2, Eef1akmt4, AA986860, Zfp867, H3-3a, Ppox, Epo, Aph1c, Tmbim4, Large1, Usp47, Mttp, Dcaf10, Pex26, Ralgapa1, Dph3, Rpl21, Atp5if1, Gba1, Tmem179b, Ly9, Suds3, Znhit1, Opn3, Ash2l,
Pdlim2, Ogfrl1, Tra2b, Tomm20, Msantd2, Fktn, Ccdc146, Seh1l, Dhodh, Tdrd12, Zfp692, Sncaip, Tufm, Tgif2, Nab2, Zrsr2-ps1, Mmp27, Tmem208, Arid1b, Ccnyl1, Ptbp1, Smim30, Ttc5, Swsap1, Pdap1,
Gtf2e2, H2-T22, Degs1, Uqcc5, Angptl8, Vav1, Ltbp2, Prkd2, Rab11fip3, D8Ertd738e, Ttc38, Pecr, Urod, Cstdc2, Ptgs2, Harbi1, Man2b1, Slc25a51, Tmem87b, Ppp1r13l, Dnah17, Pkib, Tmem169, Trmt44, Ddx19b,
Slc12a9, Fitm2, Rgs12, Lcor, Mtx2, Srfbp1, Nphp3, Zfp408, Cnot11, Tor1b, Cdkn2b, Tmem205, Atp6v1a, Lgalsl, Prpf19, Akip1, Nt5m, Prpf31, Mkks, Atp6v0a1, Zmat2, Ndufaf7, Pusl1, Eef1g, Chac2,
Cep72, Ptprc, Cln3, Orc5, Eif3k, Scrt1, Calr, Creb5, Maskbp3, Zfp516, Lpar6, Ppp1r14a, Son, Rufy3, Adar, Cers2, Lars1, Rabgap1l, Rpl39, Eral1, Rps3, Megf8, Ivns1abp, Gtf2a1, Utp3,
Rrp1b, Tbx18, Dhfr, Ptafr, Pcm1, Slc10a3, Itprid2, Fry, 4930524J08Rik, Fos, Galns, Egfl7, Dcaf12, Epb41l4a, Tbc1d32, Nr4a2, Pmvk, Polr2e, Vps4b, Synj2, Med27, Rasgrp4, Sec11a, Dab2, Elapor1,
Wsb1, Gak, Dclre1c, Oxsr1, Mgam, Ifrd1, Zfp646, Cdk5rap2, Sun1, Xpo5, Fkbp3, AW554918, Kmt5c, Ube4a, Ankrd52, Cdc34, Zfp91, Pigo, Pomt1, Adgra2, Ccr10, Txnrd3, Rpl7, Zc3h18, Cox7a1,
Rcc1l, Anp32e, Btbd2, Hnrnpc, Rpl36, AU041133, Dynlrb1, Tespa1, Tmem35b, Tysnd1, Pag1, Uros, Ssna1, Tlx3, Fbxl9, Ppp1r15a, Kdm1a, Rnf144a, Pa2g4, Zbtb3, Dram1, Ptpn1, Myb, Cyb5r4, Cyrib,
Slc23a2, Grsf1, Mast4, Rnf150, Arl2, Dcaf11, Nom1, Pank4, Alg1, Akt2, Msh3, Ctnnb1, Ntaq1, Tprkb, Chchd5, Nemp2, Phtf2, Hoxb1, Col15a1, Tmem25, Pcdh7, Mtcp1, Stx2, Cd2bp2, Uqcr11,
Grina, Nlrp3, Nrde2, Lig1, Chi3l1, Il1rn, Dph5, Znfx1, Coro1a, Mrfap1, Hint3, Bin2, Hcfc1, Tmem126a, Inafm2, Atp6v1f, Nfkbib, Ugt1a6a, Itgal, Slc27a2, Rbm8a, Xpo4, Gck, Rbm4b, Plp2,
Nedd9, Lpin1, Pde4d, Mafk, Tle3, Slc6a7, Cast, Dbf4, Pigs, Appl2, Col1a1, Cc2d1b, Raet1e, Zkscan1, Gle1, Rps21, Foxj3, Lclat1, Rars1, Zfp267, Wwox, Ing2, Derpc, Mcmbp, Strip1,
Gm5447, Napa, Slc3a2, Extl3, Mrtfb, Rabgef1, Zfp672, Retreg2, Adat1, Zng1, Lmbr1l, Tdrkh, Gon4l, Ergic3, Napg, Itgb2, Chmp6, Srd5a1, Med8, Ehbp1, BB014433, Rdh10, Isca1, Cdr2, Letm1,
Taf13, Twf1, Xkr5, Slc22a15, Pcsk4, Hspa13, Slc12a5, Dna2, Antkmt, Tnfaip3, Dvl3, Zfpl1, Smim5, Dnaaf5, Gpkow, Elp3, Card9, Gm42688, Ralbp1, Luc7l2, Ccdc137, Zfp760, Slc4a2, Nphp1, Zfp36l2,
Cks1b, Vdac3, Zbtb7a, Rps19, Zeb2, Syt11, Tmem101, Med26, Dpy30, Slc41a3, Smad1, Ccna2, Csgalnact1, Wnk1, Eif4e, Napb, Tesk2, 1700069L16Rik, Gm28041, Llgl2, Dusp18, Zfp560, Abhd11, Mad2l1, Rbm34,
Kif16b, Rgs3, Zbtb38, Ubl5, H2ac22, D3Ertd751e, Cntrob, Ice1, Nlk, Stfa3, Terf2, Yars2, Smarcd2, Aarsd1, Hbs1l, Ing1, Rccd1, Ociad1, Lyrm7, Tmem263, Bbof1, Bcap31, Nek10, Cux1, Zfp609,
Ankrd10, Gamt, Il7r, Meis3, Cpt2, Scn2a, Atp5mk, Taf10, Nars1, Xpr1, Hmbox1, Plekhb2, Snx20, Psmc6, Cdk5rap1, Amdhd2, Rabggta, Glud1, Tmeff2, Kctd18, Tgfb1, Poc1b, Furin, Cdhr1, Zfp64,
Acbd6, Mrto4, Slc40a1, Zfp1006, Mbd3, Sp1, Caml, Rbm47, Fancm, Sult6b2, Maml3, Gpr65, Txnl1, Tbl3, Lyz2, Tm9sf4, Cox11, Ier5, Slc25a38, Atp5mc2, Zc3h11a, Tprn, Tubgcp3, Nup85, Elmo2,
Atp6v1h, Gatc, Tnfrsf14, 4930404H24Rik, Slc4a1ap, Tpp1, Ttc17, Taok3, Znrf3, Qtrt1, Bola1, Mmd, Gm9958, Svil, Lrrc61, Trim28, Cd300lf, Ddx20, Polr2j, Rnf216, Rpn1, Yif1a, Drc2, Slc15a3, Pdss2,
Ints6, Pzp2, Erlin1, Pard3, Numb, Atl2, Dnah7a, C2cd3, Mitd1, Heg1, Tmed7, Ccdc138, Retreg3, Pten, Camp, Fcer1g, Orc1, B4galt3, Itch, Flad1, Tiparp, Gpam, Zfp688, Psmc3ip, Uchl5,
Zc3h13, Rundc1, Pvr, Blzf1, Dennd1b, Hirip3, Rnf24, Trim24, Stum, Spns3, Hmgxb4, Phb1, Alkbh5, Racgap1, Nod2, Pin4, Cdiptos, Ap1m1, Ogfod1, Snu13, Elmod2, Srp9, Taf1, Plk3, Rras2,
Tmc4, Hpgds, Osgepl1, Pcf11, Haus5, Ralb, Adgre5, Slc25a35, Entpd6, Cstdc5, Eif2b5, Puf60, Elovl5, Lrrc51, Kntc1, H2ac6, Ubtd1, Nkap, Sfxn1, Mctp1, Rpa3, Mrm1, Wdr55, 1700064H15Rik, Zfp810,
Sharpin, Strn3, Kcna4, Zfp384, 2610021A01Rik, Qpctl, H2ac13, Rbpms, Cyb5d1, Ipo4, Cops7b, Tmem33, Cirbp, Hinfp, Thap2, Rars2, Ssr3, Dgat1, Stab1, Acaa2, Gars1, Sgo2, Ndufa3, Sirpd, Fstl3,
Ip6k1, Smarcad1, Nedd8, Dok2, Suco, Ensa, Commd2, Lrch4, Ppp1cb, Rsl24d1, Mrpl50, Ugdh, Prex2, Insr, Gna12, Alg14, Galnt2, Zfp629, Nbr1, Snx1, Kri1, AA474408, Tmed2, Fzd5, Slc9a1,
Fzd7, St6galnac6, Trpt1, Brf2, Aqp9, Serpina3g, Gtf3c1, Lmf1, Shkbp1, Hook2, Cd14, Abtb2, Etaa1, Serpinb1a, Arsa, Gpr119, Septin9, Dhx37, Vps50, Als2, Alg9, Ctdsp1, Cd84, Map1lc3b, Kbtbd7,
Polr1b, Hnrnpa1, Hps6, Adipor2, Thap7, Zbtb40, Ints12, Nr1h3, Fmc1, Ncapg, Slc35b2, Nceh1, Egf, Fntb, Nckap1l, Ier2, Tars1, Nol4l, Arf2, Pabpc1l, Srek1ip1, Golga7, Morn1, Gtse1, Coq5,
Hes6, Lyn, Prkcq, Id2, Trappc2b, Slc45a4, Jag2, Kat6b, Mccc2, Arhgap1, Rab1a, Idh2, Selenoo, Tsc22d4, Mrpl18, Rab36, Commd9, Vps4a, Aamp, Nek11, Bdh2, Mis18a, Manbal, Ergic1, Tpp2,
Uqcrc1, Mrpl15, Dmrt1, Dnase2a, Fbxo46, Slc1a4, E2f3, Mcm10, Gtf3c6, Dixdc1, Lcp1, Nfkbid, Hibch, Slirp, Plcb3, Fastk, Ccr5, Mapk8ip3, Nt5c1a, Dtx4, Tmem170, Cyb561d2, Gstt3, Oxct1, Pglyrp1,
Gm10295, Hsd17b14, Cdc16, Pepf, Capn10, Apex2, Tzmp1, Rpl23, Cebpa, Pcdhb3, Gpn3, Hipk3, Prdm4, Nt5dc3, Ppfia3, Frat2, Zfp521, Filip1, Adad2, Ltbp1, Rsrc2, Ap5z1, Suv39h1, Tspyl4, Manf,
Crkl, Smim11, Sec24d, Gsr, Pcnx2, Nectin2, Fem1c, Asb13, Pcca, Dcph1, Lyl1, Ascc3, Apaf1, Virma, Setx, Irf2bpl, Sar1b, Prn, Iba57, Wiz, Rnf111, Esf1, Lins1, Tbc1d1, Gm28036,
Dym, Slc19a2, Baz1a, Coasy, Utp25, Tmem106b, Tmem131, Stil, Disp1, Ncaph, Ssc4d, Rtf2, Pemt, Ciao2a, Nr2c2ap, Med31, Spata25, Ndufaf3, Zfp41, Cdip1, Tigd3, Lbhd1, Slx4, Atpaf2, Rhag,
Glrx, G6pdx, Tecr, Copg1, Fdxr, Traf4, Pinlyp, Trmo, Acvr1, Ddias, Ube2c, Rcan1, Setd1b, H2bc4, Spty2d1, Gtpbp1, Gbe1, Phospho2, Tnfsf12, Tradd, Plekhf1, Tnfrsf26, Gm28557, Gemin8, Nfatc2ip,
Rbm6, Slc60a1, Rpl22l1, G3bp1, Snrnp27, Tmem191, Cenpw, Trp53rkb, Arhgap30, Clasp1, Calm3, Coq6, Tmem138, Cdv3, Cbl, Hepacam2, Rmdn3, Mia2, Dst, Cbx5, Pla2g6, Arap1, Pds5b, Nucb1, Comtd1,
Rabgap1, Etnk1, Epha7, Ciapin1, Calcrl, Ppib, Rpl3, Tmem109, Dhcr7, Fmnl3, Polr2c, Timm17b, Nfyc, Bod1, Agtpbp1, Kpnb1, Arpc1b, Gm16253, Tpst2, Ctu1, Cnot6, Chmp2a, Tbp, Pcyt1a, Susd3,
Efnb2, Nkiras2, Tex261, Gmip, Nlgn2, Dnajc24, Mtmr3, Arpc4, Adamts17, Pdgfa, Spart, Hk1, Smad7, Anapc2, Ola1, Asf1b, Serbp1, Cblc, Tomm22, Pak4, Ripk3, Polr2f, Bclaf1, Wdsub1, Nucb2,
Recql5, Nipsnap2, Ttc19, Selenot, Pdp1, Dpf1, Pagr1a, Mcm3, Nfix, Vta1, Kifc2, Cln6, Lrrc59, Gm5617, Pdxp, Zfp60, Nek6, Rad54l, Crnkl1, Sema4d, Tgm1, Stat5a, Rwdd1, Pcmtd1, Emg1,
Kyat1, Ahsg, Denr, Trmt1, Nfkbie, 4930503L19Rik, Nudt1, Btd, Lpar2, Ngp, Nxpe5, Yif1b, Azin1, Rbm4, Abcd3, Ccdc43, Rpp14, Snx14, Pik3cg, Fam171a2, Fcgr1, Zfp62, Atp5f1d, Nap1l1, Zbtb7b,
Tox4, Invs, Aco2, Slc35e1, Utp23, Rab35, Ppil3, Mtmr6, Galk2, Zfp28, Uhrf2, Cab39, Sec14l1, Map2k6, Desi1, Rgs18, Atp13a4, Hddc3, Oaf, Cul2, Hip1r, Klf5, Acap3, Sike1, Nsa2,
Stard4, Noc2l, Evi2b, Lrrc23, Snrnp70, Mrps2, Slc38a1, Eif3e, Slc8b1, Golm2, Diaph2, Haus1, Dus4l, Lrp8, Cstdc6, Ccr1, Treml1, Trim16, Lrrc27, Otos, Cerkl, Zfp354b, Lap3, Gm20441, Bcl9,
Exoc7, Slc43a2, Polr3f, Clec4g, Galt, Clhc1, Cryba4, Sc5d, Rab27b, Cebpz, Emc7, Fam91a1, Arpc5l, Wdr89, Pold2, Sash3, Vps45, Man2c1, Pinx1, Sirpa, Ikbke, Sdhaf3, Metap2, Syt2, Shisa2,
Dcp1a, Klhdc4, Cacng4, Myo1c, Ppp1r14b, Tns1, Ugt1a6b, Bora, Ipp, Dad1, Ccdc71, Uggt1, Prmt9, Psma1, Spa17, Prkn, Dclre1a, Gigyf2, Txndc11, Ddit3, Uqcrfs1, Rnf130, Tle4, Slbp, Sde2,
Armc7, Rspry1, Tyw3, Eif4ebp2, Zscan2, Zfp277, Mtmr10, Paxx, Mtmr1, Lat, Creg1, Atp6v0e, Commd1, Ostm1, Ist1, Evi2a, Hnrnpd, Akap12, Dpf3, Mettl15, Pex12, Rpl9, Sec61g, Piga, Ahi1,
Zc3h6, Gimap5, Traf1, Spopl, Trappc1, Trim46, Tmem220, Cdnf, Dock10, Ftsj3, Rmc1, Slc39a6, Rab3b, Rbm25, Rad21, Proser1, Lpin3, Acaa1a, L2hgdh, Ercc6l, Ogfod2, Rpl13a, Bmf, Poc5, Depp1,
Ankfy1, Tada3, Pcx, Lhx1, Rpl19, Zc3hc1, Scml4, Nop2, Chek2, Cdca5, Pak1ip1, Spag5, Bin3, H2ac25, Stx7, Tpm1, Chd9, Naa16, Gpr150, Psme2, Exoc3, Hoxa1, F2rl3, Selenbp1, Cit,
Trib1, Ntng2, Med20, Ube2t, Dennd2d, Snx15, Cks2, Tnks2, Cct4, Mrpl16, Zfp746, Tmem63b, Acss2, Tcta, Adgre4, Wee1, Scly, Gng7, Atp2c1, Uhmk1, Adrb2, Slc52a2, Aggf1, Cited2, Mtfp1,
Anxa11, Cpt1a, Rbm26, Ubl3, Hook1, Meis1, Ubqln4, Tubd1, Spag9, Ccdc34, Trappc3, Kcnb1, Siae, Ggact, Cgas, Wasf2, Tmx4, Rhog, Nfx1, Rpl35a, Cgrrf1, Phactr4, Imp4, Cep97, Fut8,
Tssk6, Smc4, Sel1l, Plec, Prmt5, Nucleolin, Nek9, Ect2, 4933415A04Rik, Mrpl49, Tbc1d23, Hunk, Fosb, Gm10644, Slc39a1, Irf1, Fbxo25, Btf3l4, Rab28, Ntn3, Tmco6, Nme1, Rcor1, Fnbp1, Abca2,
Nup153, Sarm1, Tmem40, Sptbn4, Trim17, Tut1, Ddx39a, Rasgrp2, Ipo11, Tamm41, Fam149b, Atf6, Slc29a3, Rps6ka1, Chchd3, Egln2, Tsnaxip1, Angel1, Fyb1, Klk1b11, Rcn1, Psme4, Fbxo32, Snx27, Gen1,
Chd1, Mtmr12, C1rl, Tmem165, Rrp7a, Trmt13, Wapl, Zfp212, Eya2, Prss57, Rtn4ip1, Rnf220, B4galt7, Ric8b, Nfe2l1, Zbtb43, Tnpo2, Arhgap26, Gm11627, Fth1, Sf1, Paip2, Shld1, Ldhb, Cdpf1,
Dtd2, Med4, Adcyap1, Kcnab1, Sart1, Anapc13, Cdca8, Coq4, Ca11, Gask1b, Cnnm3, Tpt1, Lipt1, Cdon, Treml6, Smc1a, Spidr, Gbp7, Gart, Cept1, Nrg4, Cep250, Ints5, Hdhd2, Mrps18c,
Mkrn3, Dctpp1, Atp13a1, Gm28044, Ttc9c, Tsen2, Ptp4a1, Hc, Gabpb1, Ikbip, Mvb12a, Esrra, Irak3, Rnf38, C1galt1c1, Slc35e2, Rps19bp1, Mrm2, Uba7, Gtf2i, Spata24, Mrpl33, Ddx47, Cln8, Rusc1,
Rhpn2, Tcf12, Slc37a3, Hdac5, Gnl2, Ctnna3, Katnb1, Zc3h12b, Zfp846, Spp1, Usp14, Telo2, Srp14, Cebpd, Slc33a2, Rb1cc1, Tmem44, Srprb, Bet1, Tcf24, Emb, Prkag1, Usp5, H2az2, Zfp710,
Dbi, Pskh1, Ccl9, Prune1, Bambi, Ppm1l, Rpl11, Slc25a12, Mcl1, Lrpap1, Cycs, Usp53, Cfp, Cox16, Chst11, Slc16a1, Fndc3b, Fxyd5, Marf1, Syncrip, Glul, Ctsa, Rfx3, Gm43720, Mzt2,
Rgs9, Myo1f, Arhgap32, Wdr1, Crybg2, Psmc4, Stx4a, Slc30a3, Urgcp, Ccnt1, Cpap, Zfp668, Impdh2, Kat2b, Ckmt1, Acat2, Mob1a, Apoc2, Klf11, Smim19, Gpatch3, Blvrb, Phf5a, Tmem216, Vangl2,
Eif3m, Mcts1, Cldn12, Slk, Supt7l, Pdlim1, Napepld, Neu3, Dnajc6, Clca3a2, Ercc1, Zfp142, Spast, Guf1, Hacd2, Cped1, Myh3, Hmgxb3, Lpcat4, Tgfbrap1, Unc119, Tank, Cry1, Cers5, Picalm,
Cabin1, Ikbkg, Mast3, Pacrg, Creb3l1, Ubxn2a, Cask, Hemk1, Akap8, Trrap, Kif15, Dnaja1, Drc8, Gm20390, Gm9949, Rpusd3, Galc, Zfp947, Hnrnpdl, Ro60, Acad9, Sirt1, Fcho1, Pop5, Blmh,
Prorsd1, Rps3a1, Fnbp4, Mrpl21, Usp37, Fam117b, Mki67, Ccnd3, Eef1akmt2, Atrip, Cfap184, Tarbp2, Eif1, Cops2, Gipc1, Scyl2, Grep1, Pxmp4, Nop16, B3gat3, Mrrf, Pikfyve, Itgb5, Ube2n, Alkbh3,
Mrps30, Bicdl1, Spmip2, Marchf1, Mfsd12, Fcgr4, Mocs1, Slc29a2, Fahd2a, Hexim2, Vps72, Ctcf, Eif4e2, Cdc50a, Rpl6, Frmd4a, Pold3, Prrg2, Gm9978, Tsc22d2, Prmt7, Sgpl1, Hhat, Pex7, Acsl6,
Cnpy1, Gatb, Nrdc, Caap1, Use1, Agbl5, Kcnq3, Idh3b, Tmem65, Camkk2, Fkbp15, Tcn2, Vps35l, Ppt1, Coro7, Mid1ip1, Soat1, Cnr1, Rpl18, Atp5mf, Sphk2, Id1, Prkcsh, Anapc10, Taco1,
Dmwd, Gtf2b, Tmem198b, Spcs2, Ccdc32, Mef2c, Birc2, Acin1, Snrnp200, Abtb3, Slc39a4, Coro2a, Lrrfip2, Brms1, Smarcc2, Rps15, Tmem63a, Hps5, Pgap3, Atg13, Micu1, Kcna1, Evi5l, Hid1, Acot4,
Lyset, Icam2, Card19, Sh3bp1, Btg4, Mars2, Gnb1, Zfp606, Gm10941, Nt5c3, Lrrc40, Dhx34, Slc33a1, Pax2, Aldh8a1, Hectd2, Fiz1, Sh2b1, Smarcal1, Pyroxd1, Ptpn7, Ints9, Bysl, Tti2, Immt,
Mgmt, Ndufs6, Eif2b4, Alg8, Sec24a, Pask, Mrpl39, Arfgap2, Actr3, Osbpl11, Pygl, Gstm1, Lrrc56, G6pc3, Sumf1, Dennd2c, Usp15, Ptcd2, Moap1, Zfp566, Actr1a, Aasdh, Mrps22, Fam3c, Hadha,
Dynll1, Mlec, Ms4a3, Smndc1, Inpp5e, Apba3, Irak1, Tmem39a, Polr1f, Gm10642, Farsa, Tbc1d14, Frg2f1, Tbc1d15, Rubcn, Dnmt3l, Akr1c18, Stxbp4, Ucp2, Fxr2, Ppie, Crisp3, Exog, Ninj2, Xrn1,
Polr3c, Zfand2a, Zfp945, Ppp4r3a, Zfyve27, Iws1, Hspa9, Gm14548, Coa7, Gucd1, Pnpla2, Kat7, Nsmce3, Rpl35, Rrp12, Aptx, Dnttip2, Tmem97, Irgq, Pacc1, Prune2, Ado, Baz1b, Arl1, Washc2,
Wdfy2, Six5, Brd4, Zbtb44, Ilf2, Tarm1, Med19, Lfng, Sirt4, Zfp764l1, Gng8, Nme3, Nxt2, Ccz1, Dstyk, Hspb1, Ccdc15, Usp36, Snx32, Trappc13, Anxa5, Ermp1, Prpf18, Il12rb2, Socs5,
Sugp2, Pfas, Ppp1r37, Ppdpf, Zfp512, Med14, Eps15l1, Pole2, Exosc3, Ercc6l2, Rasl11a, Bcar3, Pfkfb2, Rac2, Relb, Clstn3, Serping1, Wdr5b, Cish, Rptor, Naa25, Dtymk, B3galt6, Mipep, Gm10382,
Emc9, Pnkp, St3gal2, Serpinb2, Ptpn18, Esco1, Grn, 5730522E02Rik, Yipf1, Naaa, Lamtor2, Cep95, Zzz3, Psmb4, Gins3, Smu1, Kansl3, Tbxas1, Fam229b, Bag3, Cenpi, Nsun2, Syk, Rcsd1, Rab38,
Lzic, Fbxl6, Lrguk, Pitpna, Hbp1, Ggps1, Akr1e1, Zbtb14, H2bc7, Lnpk, Tkt, Rad51c, Arhgap21, Knstrn, Gfra4, Ambra1, Slc72a1, Lratd2, Tmem167b, Sp2, Stk35, Mars1, Nol4, Nmbr, R3hdm2,
Znhit3, Erbb3, Sdk2, Sphk1, Rapgef5, Zmynd8, Mtf1, Ddx50, Phf19, Sulf2, Pdzd7, Atp5mg, Cacnb3, Ube2o, Slc25a29, Cherp, Klhl25, Polr2l, Pcmt1, Tex14, Adprm, Pik3c2g, Grap, Syne1, Atp6v0d1,
Aacs, Otx1, Eif2b2, Ankrd37, Cybc1, Dcun1d1, Tmed3, Mpnd, Ap1ar, Ncbp2, Btbd9, Rhcg, Cnot12, Cdkl3, Rab21, Zfp658, Ache, Sall3, Elapor2, Tyw2, Eif2ak4, Rad9b, Daglb, Tnpo1, Ntpcr,
Zfp511, Sh3gl1, Arhgap45, Hycc1, Nelfb, Mindy1, Prkra, Dohh, Eef2kmt, Eif5b, Tor1aip1, Cdca3, Airim, Trmt61a, Bcl6, Nle1, Nfyb, Spc24, Arl16, Coa5, Crlf2, Elof1, Trappc5, Naa38, C1d,
Nsmaf, Topors, Trio, Saxo6, Elavl4, Rassf5, Slc18b1, Naa60, Nisch, Zfhx4, Emilin1, Rmi1, Zfp438, Etfdh, P2ry13, Itsn1, Cdkl5, Fam32a, Fkbp7, Kdm5b, Tsr2, Spata2l, Dusp4, Zfp263, Kdm8,
Thoc6, Cr1l, Rhou, Nras, Rpl30, Cipc, Mrpl14, Kcne3, Pcna, Plscr2, Pih1d1, Gla, Mpp3, D16Ertd472e, Arhgef6, Dnajc11, Abhd5, Rnf149, Pik3r2, Pabpc4, Necap2, Acap1, Wdr33, Nubpl, Smc6,
Snrpg, Ptcd3, Jmjd6, Cradd, Stk25, Gm20715, Xkr8, Tcp1, Nelfa, Cep63, Scrib, Tmf1, Enkd1, Nr4a3, Inpp1, Pkdcc, Sash1, Naa10, Atg101, Mbp, Akt1s1, Plaa, Asl, Atp6v1g1, Klhl20,
D5Ertd579e, Rras, 2310033P09Rik, Abca7, Hif1a, Kctd7, Lrwd1, Btrc, Zfp953, Gmfg, Psmd6, Aim2, Nudt16, Dut, Them6, Cox20, Steap3, Snai3, Rnf187, Prss36, Dcbld2, Aunip, Samhd1, Rab40c, Atp6ap2,
Prps1l1, Mocos, Katna1, Trmt10a, Kdm4a, Ttc39a, Ngrn, Stard10, Lmbr1, Crat, Haus3, Mplkip, Crlf3, Abcc6, Eml2, Smim7, Atp1b3, Snn, Mecom, Brpf1, Trir, Gse1, Polr2i, Yju2b, Reep6,
Elmo1, Zfp12, Ap2s1, Azi2, Fam110a, Ttc1, Cstf2, Mgme1, Prdm6, Atp9b, Zfp652, Ier3ip1, Cfdp1, Glce, Osbpl8, Myh9, Atp6v1c1, Rmnd5b, Msl3l2, Fgf5, Sec31a, Plekhg2, Stard8, Dpp9, Xndc1,
Ston1, Mpdu1, Bahcc1, Cox5a, Rack1, Tia1, Mknk2, Gne, Thra, Abcc10, Ddx17, Ddx49, Dus1l, Mmp19, Iqcg, Alg3, Ffar2, E2f4, Tuba1c, Atp8b4, Emc1, Oat, Slc6a6, Actn4, Traf3ip3,
Eya3, Zmiz1, Mvp, Csf3r, Slc2a3, Tk2, Ppme1, Tnfaip8, Pkn2, Chtf8, Thg1l, Tln1, Vps33b, H2ac7, Cul4a, Arhgap12, Fkbp1a, Nccrp1, Nfya, Spryd4, Tasp1, Bfsp2, Nol11, Vkorc1, Tsn,
Eri1, Glrx2, Ppp1r12b, Ppih, Cox5b-ps, Enthd1, B9d2, Arfgap3, Npdc1, Josd2, Ppp5c, Pias1, Mnt, Mcf2l, Brd10, Pcdh15, Bud13, Rbm7, Purb, Chka, Vps36, Slc2a9, Lnpep, Hdgfl2, Mllt11,
Dcaf6, Gm28042, Atg9b, Ptov1, Acbd5, Olfm5, Grap2, Fut7, Pcnp, Tfb2m, Gphn, Uvssa, Gzf1, Epm2a, Cep135, Bnip1, Nav3, Mycl, Zfp54, Mea1, Acot13, Klhdc8b, Akirin2, Zfp747, Dnajc21,
Zfp703, Snx17, Polr2d, Mrps16, Cops8, Rpl22, Tafa3, Gtf2h3, Ftsj1, Foxred2, Dcaf7, Znhit6, Urm1, Mrpl48, Hcfc1r1, Snrpe, Glipr1, Isy1, Chkb, Camsap1, Trmt112, Gins2, Psmd11, Ankrd40, Inpp5d,
Srrt, Prorp, Mapkbp1, Elk1, P2ry12, Crebzf, Afmid, Sgpp1, St7, Trak2, Fnip1, Myo1d, Uvrag, Vps11, Epm2aip1, Slc25a26, Timm21, Fto, Rasal2, Zfp954, Kazald1, Ppm1k, Elf4, Zbtb6, Ccdc59,
Osgin1, Hoxb2, Kif11, Dram2, Pop4, Cript, Cdipt, Rtcb, Ak2, Mrps33, Clint1, Tlr6, Hyls1, Mef2a, Ube2v2, Atp5mc3, Rb1, Dcakd, Eya1, Adcy7, Ndufs2, Specc1, Ccin, Rev1, Mtfmt,
Atp7b, Zwint, Sdccag8, Slc35c1, Nusap1, Rufy2, Otud4, Tiam1, Cage1, Myl6, Col4a2, Cdk7, Ptpn23, Tollip, Amot, Cklf, Bax, Paxbp1, Champ1, Chd4, Nek3, Pom121, Pdss1, Poli, Fbxo45,
Stk11ip, Nipsnap1, Stag3, Idnk, Itgb3bp, Lix1, Smg7, Gins1, Ctc1, H4c1, Upp2, Ppp2r2d, Garem1, Vangl1, Amigo3, N4bp2l2, Tmem256, Tmigd3, Ywhag, Kat6a, Tvp23a, Phf8, Sh3bp5l, Zfp503, Plk2,
Ubc, Mob1b, Bcdin3d, Arb2a, Ehd1, Tbc1d9b, Rnaseh2b, Dnajb4, M6pr, Slc17a5, Cnot9, Heatr6, Surf2, Ift122, Cdc25a, Iqsec1, Cdk5r1, Irf3, Ncf2, Hist1h2ap, Gm21974, Srpra, Mboat7, Erich1, Dhdh,
Uspl1, Riox1, Slc35a4, H2ac8, Dnajc14, Tigar, Med16, Git1, Wdr24, Odc1, Acsl1, Zfp788, Ccdc50, Hspbp1, Or2t43, Prmt3, Mis18bp1, Gab3, Pdcl3, Rnase4, Tfip11, Clec12a, Mmp8, Gmds, Tmx2,
Scaf4, Acss1, Ypel1, Osbpl6, Ndufb2, Zbtb11, Ptpn3, Lair1, Gls, Gdi1, Ppp1r9a, Qsox1, Nfatc2, Spaca6, Mtcl2, Nthl1, Rhoh, Canx, Bcl2l12, Gys1, Stard6, Rell2, Mms19, Xkr6, Nme7,
Lrrc8c, Nufip2, Dpysl2, Glo1, Efcab11, Sf3b2, Map4k1, Slpi, Pdxdc1, Ighv1-52, Rps11, Snx8, Vps41, Prickle1, Or12j3, Zc3h4, Rint1, Nagpa, Unc50, Trmt5, Anapc1, Fancc, Chil5, Golgb1, Atp23,
Sla, Pdpk1, Rala, Rbm38, Banf1, Mcm4, Bpifc, Tsen34, Tigd2, Rrm1, Cryz, Hivep2, Dguok, Lin52, Ppig, Ift74, Glmp, Pex3, Vps18, Nif3l1, Vmp1, Ptges3, Mrgbp, Irak2, Commd4,
Aldh7a1, Glb1l, Or52h1, Nxpe3, Cdan1, Frmd5, Otud6b, Dand5, Fcgr3, Ilk, Nup50, Tex10, Tent2, Rhoq, Arnt, Casp1, Tubgcp4, Arhgef7, Efhb, Tnni2, C1s1, Dbp, Ell, Tnfaip8l2, Zfp24,
Polg, Ccar2, Kdsr, St6galnac3, Eef1e1, Tmem218, Kat8, Kifap3, Rpl10, Pmm2, Entpd7, Chid1, Dcaf15, Ern1, Mcee, Rbis, Trib2, Psmd2, Ptdss2, Evi5, Hgs, Mef2d, BC024978, Hlf, Prepl,
Sspo, Gss, Tnip2, Dusp19, Cd47, Astl, Mettl9, Snrpa, Nkrf, Cers6, Tsc2, Sra1, Zswim1, Rngtt, Kctd15, Pfkfb3, Aldh16a1, Atg4d, Itga2b, Spata6l, Mfap1a, Vti1b, Cox7b, Nanp, Coro1c,
H2-T24, Tmc6, Rpl13, Ppif, Morf4l2, Nsfl1c, Rad1, Mettl25, Mrps14, Tmem126b, Pigf, Cep104, Zfand2b, Ncoa2, Jade1, Gjb3, Tmem253, Chaf1a, Obi1, Orm3, Dync1h1, Stag2, Cap1, Pitpnm3, Esco2,
Srr, Syn3, Cd200r4, Tnip3, Immp1l, Prkag2, Lrsam1, Vma22, Casp3, Smcr8, Gm21985, Chmp7, Arl5b, Ccpg1, Nt5c2, Mrnip
